# GTPase activator activity (GO:0005096)

Organism: Caenorhabditis elegans
Source: WormEnrichr library GO Molecular Function 2018
Set type: genes annotated to a Gene Ontology molecular function

Genes (54):
- ags-3 (Activator of G protein signaling;TPR_REGION domain-containing protein;Tetratricopeptide repeat protein 28)
- ced-9 (Apoptosis regulator ced-9)
- cyk-4 (Rac GTPase-activating protein 1)
- depd-5 (DEP domain-containing protein)
- eat-16 (RGS domain-containing protein;Regulator of G-protein signaling 7)
- eat-17 (Rab GTPase-activating protein eat-17)
- gap-1 (C2 domain-containing protein;GTPase Activating Protein family;Ras GTPase-activating protein gap-1)
- gap-2 (Ras GTPase-activating protein gap-2)
- hgap-1 (Rap-GAP domain-containing protein)
- hgap-2 (Ral GTPase-activating protein subunit alpha/beta N-terminal domain-containing protein;Rap-GAP domain-containing protein)
- lgl-1 (Lethal giant larvae homologue 2 domain-containing protein)
- npp-16 (Nuclear pore complex protein npp-16)
- npp-9 (Nuclear Pore complex Protein)
- pac-1 (GTPase-activating protein pac-1;PH domain-containing protein;Rho-GAP domain-containing protein)
- ran-5 (RanBD1 domain-containing protein)
- rbg-1 (Rab3 GTPase-activating protein catalytic subunit)
- rbg-3 (Rab-GAP TBC domain-containing protein)
- rfgp-2 (ARF GTPase activating Protein)
- rga-2 (Rho GTPase-activating protein 20)
- rga-3 (Rho-GAP domain-containing protein)
- rga-4 (Rho-GAP domain-containing protein)
- rga-8 (Rho-GAP domain-containing protein)
- rga-9 (Rho-GAP domain-containing protein)
- rgs-1 (RGS domain-containing protein;Regulator of G-protein signaling rgs-1)
- rgs-2 (RGS domain-containing protein;Regulator of G-protein signaling rgs-2)
- rgs-7 (C2 domain-containing protein;RGS domain-containing protein;Regulator of G-protein signaling rgs-7)
- ric-8 (Chaperone ric-8;Synembryn;Synembryn-A)
- rrc-1 (GTPase-activating protein rrc-1)
- rund-1 (RUN domain-containing protein)
- sec-12 (WD_REPEATS_REGION domain-containing protein)
- sec-23 (Protein transport protein SEC23)
- srgp-1 (Rho-GAP domain-containing protein)
- syd-1 (Rho GTPase-activating protein syd-1)
- T04C9.1 (Rho GTPase-activating protein 26;SH3 domain-containing protein)
- tbc-10 (Rab-GAP TBC domain-containing protein)
- tbc-11 (Rab GTPase-activating protein tbc-11)
- tbc-12 (Rab-GAP TBC domain-containing protein)
- tbc-13 (TBC1 domain family member 13)
- tbc-14 (TBC1 domain family member 15)
- tbc-16 (Rab-GAP TBC domain-containing protein)
- tbc-17 (CRC domain-containing protein;Rab-GAP TBC domain-containing protein)
- tbc-18 (RUN and TBC1 domain-containing protein 3)
- tbc-19 (TBC1 domain family member 2B)
- tbc-2 (PH domain-containing protein)
- tbc-20 (Rab-GAP TBC domain-containing protein)
- tbc-3 (Rab-GAP TBC domain-containing protein)
- tbc-6 (Growth hormone-regulated TBC protein 6)
- tbc-8 (Rab GTPase-activating protein tbc-8)
- tbc-9 (Rab-GAP TBC domain-containing protein)
- tbcd-1 (Tubulin-specific chaperone D)
- tbck-1 (TBC domain-containing protein kinase-like protein)
- tom-1 (Lethal giant larvae homologue 2 domain-containing protein;V-SNARE coiled-coil homology domain-containing protein)
- Y92H12BL.4 (MTTase N-terminal domain-containing protein)
- Y92H12BM.1 (WW domain-containing protein)
